Organism: Homo sapiens
Source: miEAA, NPInter mature

microRNAs (18):
- hsa-miR-124-3p
- hsa-miR-125b-1-3p
- hsa-miR-1276
- hsa-miR-1911-3p
- hsa-miR-2114-3p
- hsa-miR-29b-1-5p
- hsa-miR-4269
- hsa-miR-4328
- hsa-miR-506-3p
- hsa-miR-518a-3p
- hsa-miR-527
- hsa-miR-532-3p
- hsa-miR-548d-3p
- hsa-miR-597-5p
- hsa-miR-671-3p
- hsa-miR-744-3p
- hsa-miR-759
- hsa-miR-888-3p

microRNA set: PPP1R3C
